# GLMP (glycosylated lysosomal membrane protein)

Organism: Homo sapiens
Source: ChEA3 tissue library, circulatory
Content: genes co-expressed with the factor in samples of this tissue

Co-expressed genes (300):
GBA1 ATF6B YIPF3 NAGLU MAPK3 CD99 CDIPT TMEM150A LRP10 FAM234A PIGS VAT1 GPR108 CHST14 GLB1 SMPD1 ZNF513 LAMTOR1 G6PC3 KLHDC9 NHLRC4 PRKCSH SLC39A13 PGLS TAX1BP3
GRN ARL2 NPDC1 TMEM63B GIPC1 CANT1 BAX PPOX SGSH C11orf68 ATP6AP1 MAN2B1 CD151 SMIM29 SHISA4 TNFSF12 TMEM219 CPT1C TBC1D13 TSC22D4 SUFU TRAPPC1 WBP1 HS1BP3 MCRIP1
BCKDK LAMP1 THAP8 XKR8 MOGS CUEDC2 CALM3 ANO10 PCYOX1L TMED9 NDST2 RAC2 TMEM141 CAPN1 RNF167 DNASE2 NUCB1 KXD1 IFFO1 RHBDF1 PGAP6 MYL6B TMEM115 TMUB2 SHKBP1
PLD3 STARD3 CTSZ NECTIN2 SLC25A6 SPATA20 POLL WFS1 PIGZ SPHK2 ACP2 LRRC75B TMEM256-PLSCR3 MVB12A PBXIP1 ABHD4 RHOG BRI3 RAB1B RAB5C SCAMP2 S100A16 CHID1 PRDX2 NLRX1
CYB5D2 PSKH1 GAA CHADL CCDC92 ZFYVE1 UBTD1 IFT27 CCDC61 MGAT4B HSD17B8 MARVELD1 CD276 WBP2 SEMA4G CORO1B CACNB3 ZDHHC1 RXRB DDOST SLC44A2 VPS26B USP21 B4GALT3 KIF3C
NME4 TMEM129 FBXW9 ARSA GTF2H4 LRFN3 ZBTB45 SHARPIN PGAP2 MOSPD3 STAT6 ZDHHC8 FBXL9P DGCR2 ENTREP3 MGAT1 WIPI2 CHMP6 P3H3 CD81 MPND CYB5R3 CNPY3 PPIL2 OCEL1
DOLK TMEM42 MXD4 TMEM240 SLC29A3 NHLRC1 SLC25A11 SDF4 CRYL1 ZNF524 WDR6 ATAT1 VILL LRPAP1 B4GALT7 SLC38A10 KDELR1 AMDHD2 VPS9D1 TPRG1L CLSTN1 HSPB1 DPP7 TALDO1 CC2D1A
TP53I3 MEN1 MYPOP SPATC1L TMEM143 IPO13 DNAJC4 DHPS EFNA4 SH2B1 TSPO SLC33A2 IFI27L1 EPOR MINK1 HECTD3 AP2A1 MFAP2 GSTK1 ZBTB22 FAM219A APBB1 XXYLT1 COPE SIRT3
GORASP1 RRAS NFE2L1 GET3 P4HB CDC42EP5 MRPL43 FBXO10 CLPTM1 KCTD17 BTBD2 SSR4P1 STX10 SCAMP5 CTA-963H5.5 PDK2 RFNG RHOC SGSM3 CHPF2 PNKD CDK5RAP3 TMEM234 MEGF8 RNF5
TSNAXIP1 TRPV4 IKBKG LPCAT4 SPNS1 MBOAT7 FNDC4 FURIN ACTR1A NAT14 GPX1 UNC119 DXO LIMK1 DNASE1L1 YPEL3 SLC16A13 EVA1B ZNF862 CST3 EVI5L PHETA1 WIZ RAET1G MED24
ACBD4 PANX2 RP13-104F24.3 SNPH EMC10 TOLLIP RNASEK B3GNT8 POLD4 SNCG AP2S1 LRRC43 PIGO SCN1B RTN2 TRIP6 CALHM2 AGPAT1 TEX264 TMEM184B ANKRD53 GHDC EXTL3 LTBR PTDSS2
SHROOM1 PHF23 EGLN2 SAXO4 ACADVL ENGASE FKBP8 SNX17 TMEM94 AK1 CD99L2 GGN BORCS6 SPRN CTB-50L17.10 TNFRSF1A CACFD1 TECR TRMT2A FLOT2 ALDH4A1 STK36 RP11-989E6.13 SLC16A11 NISCH
